Organism: Homo sapiens
Source: Alliance of Genome Resources disease annotations
Evidence codes: IAGP association of genotype and phenotype

Associated genes (1):
- POLD1 (DNA polymerase delta 1, catalytic subunit): implicated, IAGP

Disease: immunodeficiency 120
A combined T cell and B cell immunodeficiency that is characterized by the onset of recurrent upper and lower respiratory tract infections in early childhood and that has material basis in homozygous or compound heterozygous mutation in the POLD1 gene on chromosome 19q13.
Identifier: DOID:0061086
Parent terms: is a autosomal recessive disease; is a combined T cell and B cell immunodeficiency
